Organism: Homo sapiens
Source: Rat Genome Database disease ontology annotations
Evidence codes: EXP inferred from experiment; IAGP association of genotype and phenotype

Genes annotated directly (5):
- PIGO (phosphatidylinositol glycan anchor biosynthesis class O): EXP from CTD; IAGP from ClinVar PMID:22683086; IAGP from ClinVar PMID:24033266; 1 more
- PIGY (phosphatidylinositol glycan anchor biosynthesis class Y): EXP from CTD
- PGAP3 (post-GPI attachment to proteins phospholipase 3): EXP from CTD; IAGP from ClinVar PMID:25741868; IAGP PMID:28390064
- PIGV (phosphatidylinositol glycan anchor biosynthesis class V): EXP from CTD PMID:20802478; IAGP from ClinVar PMID:25741868; IAGP from ClinVar PMID:28492532
- PIGW (phosphatidylinositol glycan anchor biosynthesis class W): EXP from CTD

Further genes annotated to more specific terms (2):
PIGL, PGAP2

Disease: hyperphosphatasia with impaired intellectual development syndrome
An autosomal recessive intellectual developmental disorder characterized by hyperphosphatasia and intellectual disability. Distinctive facial features including hypertelorism, long palpebral fissures, a nose with a broad bridge and a rounded tip, downturned corners of the mouth, and a thin upper lip are also often observed.
Identifier: DOID:0070431
Synonyms: HPMRS; hyperphosphatasia-intellectual disability syndrome; hyperphosphatasia with intellectual disability syndrome; hyperphosphatasia with mental retardation; hyperphosphatasia with mental retardation syndrome; Mabry disease
Parent terms: is a autosomal recessive intellectual developmental disorder; is a phosphorus metabolism disease; is a Multiple Abnormalities
Child terms with annotated genes: hyperphosphatasia with impaired intellectual development syndrome 5 (1); hyperphosphatasia with impaired intellectual development syndrome 1 (3); hyperphosphatasia with impaired intellectual development syndrome 2 (1); hyperphosphatasia with impaired intellectual development syndrome 3 (1); hyperphosphatasia with impaired intellectual development syndrome 4 (1); hyperphosphatasia with impaired intellectual development syndrome 6 (1)
